CDA (Homo sapiens): relations recorded in curated interaction databases

CDA interacts with AAR2 (BioGRID) [PMID 28515276]; ADAT3 (IntAct/BioGRID) [PMID 32296183]; APBA3 (IntAct/BioGRID) [PMID 28514442, 33961781]; ARRDC3 (IntAct/BioGRID) [PMID 32296183]; CDKN2C (IntAct/BioGRID) [PMID 28514442, 33961781]; CLIC4 (BioGRID) [PMID 26344197]; CPNE1 (BioGRID) [PMID 26344197]; CPNE3 (BioGRID) [PMID 26344197]; DDIT4L (IntAct/BioGRID) [PMID 32296183]; DPH2 (BioGRID) [PMID 26344197]; DPYSL2 (BioGRID) [PMID 26344197]; EVPL (BioGRID) [PMID 26344197]; FNDC11 (IntAct/BioGRID) [PMID 25416956, 32296183]; FOXN1 (IntAct/BioGRID) [PMID 32296183]; G6PD (BioGRID) [PMID 26344197]; GAPDHS (BioGRID) [PMID 33961781]; GBE1 (BioGRID) [PMID 26344197]; GORASP2 (IntAct/BioGRID) [PMID 32296183]; GPX4 (BioGRID) [PMID 33961781]; HNF4A (BIND) [PMID 14988562]; HSPA1A (BioGRID) [PMID 32687490]; HSPA1B (BioGRID) [PMID 32687490]; HSPA7 (BioGRID) [PMID 32687490]; INCA1 (IntAct/BioGRID) [PMID 32296183]; KRTAP6-1 (IntAct/BioGRID) [PMID 32296183].
CDA interacts with KRTAP8-1 (IntAct/BioGRID) [PMID 32296183]; LACTB (BioGRID) [PMID 33961781]; LIN7A (IntAct/BioGRID) [PMID 28514442, 33961781]; LNX1 (IntAct/BioGRID) [PMID 25416956, 25910212, 32296183]; LYPLA1 (BioGRID) [PMID 26344197]; MCM2 (BioGRID) [PMID 25963833]; MPP2 (IntAct/BioGRID) [PMID 28514442, 33961781]; MTMR6 (IntAct/BioGRID) [PMID 28514442, 33961781]; MTMR9 (IntAct/BioGRID) [PMID 28514442, 33961781]; NTAQ1 (IntAct/BioGRID) [PMID 25416956, 31515488, 32296183]; PALS2 (IntAct/BioGRID) [PMID 28514442, 33961781]; PFKP (BioGRID) [PMID 26344197]; PLEKHB2 (IntAct/BioGRID) [PMID 25416956, 32296183]; PSMA1 (IntAct/BioGRID) [PMID 25416956]; PTGER3 (IntAct/BioGRID) [PMID 25416956]; PYM1 (IntAct/BioGRID) [PMID 28514442, 33961781]; RC3H1 (BioGRID) [PMID 22939629]; RNF181 (IntAct/BioGRID) [PMID 28514442, 33961781]; SDCBP (IntAct/BioGRID) [PMID 25416956, 32296183]; SH3KBP1 (BioGRID) [PMID 26344197]; SMARCA2 (BioGRID) [PMID 31753913]; TIMM8A (BioGRID) [PMID 26344197]; TRIM25 (BioGRID) [PMID 26344197]; TTC38 (BioGRID) [PMID 26344197]; WARS1 (BioGRID) [PMID 26344197].
CDA interacts with XPO1 (BioGRID) [PMID 26344197]; ZBTB24 (IntAct/BioGRID) [PMID 25416956, 32296183]; ZMYM6 (IntAct/BioGRID) [PMID 28514442, 33961781]; ZNF598 (HPRD) [PMID 16169070].